Set: regulation of interferon-gamma-mediated signaling pathway
Species: Homo sapiens
Database: Harmonizome dataset GO Biological Process Annotations
Description: Any process that modulates the rate, frequency or extent of the series of molecular events generated as a consequence of interferon-gamma binding to a cell surface receptor. (Gene Ontology, GO_0060334)
Link: http://amigo.geneontology.org/amigo/term/GO:0060334
Set type: biological process
Association: gene-biological process associations from curated gene annotations
Measurement: association by literature curation

Genes (23):
NR1H2, PTPN6, TXK, CDC37, MED1, IFNGR1, SUMO1, PTPN11, NLRC5, STAT1, NR1H3, IFNGR2, PTPN2, SOCS3, JAK2, PTPN1, IFNG, JAK1, SOCS1, PIAS1, PPARG, HPX, HSP90AB1
